oleic acid CTD 00007269
Homo sapiens, Enrichr library DSigDB

Set type: genes related to a drug: targets, kinase assay hits, perturbation signatures and literature links
Resource: http://tanlab.ucdenver.edu/DSigDB/DSigDBv1.0/

Genes (51):
ABCA1, ABCG1, ABCG2, ACOX1, ALB, APOA1, APOB, APOC3, CAT, CPT1A, CPT2, CRP, CXCL8, CYCS, CYP2B6, DNMT1, E2F1, ECH1, EDN1, ELOVL6, FASN, GMNN, HSD17B10, INS, KAT2A,
KCNH2, KCNQ1, KDM4A, MAPT, MCL1, NOS3, NR1H3, NR1H4, NR1I3, PARP1, PLIN2, PLIN4, PLK1, PON1, PPARA, PPARD, PPARG, RB1, RXRA, SCD, SERPINE1, SLC2A2, SREBF1, THRSP, TNF,
USP1
